Gene set: TRIAMCINOLONE ACETONIDE CTD 00006922
Species: Homo sapiens
Database: Enrichr library DSigDB
Set type: genes related to a drug: targets, kinase assay hits, perturbation signatures and literature links
Resource: http://tanlab.ucdenver.edu/DSigDB/DSigDBv1.0/

Genes (20):
ABCC1, AR, CCL5, CCN2, CFTR, CHRM4, CSF2, CYP2S1, ESR1, HSPB1, IL1B, MKI67, NFE2L2, NR3C1, PLA2G4A, SLC22A2, TGFB1, TNF, VCAM1, VEGFA
